Disease: congenital malabsorptive diarrhea 4
Species: Caenorhabditis elegans
Database: Alliance of Genome Resources disease annotations
Description: A congenital diarrhea characterized by severe intestinal malabsorption and an absence of enteroendocrine cells that has material basis in mutation in the gene encoding neurogenin-3 (NEUROG3) on chromosome 10q21.3.
Identifier: DOID:0060779
Synonyms: congenital malabsorptive diarrhea 4 with diabetes mellitus and combined pituitary hormone deficiency; congenital malabsorptive diarrhea due to paucity of enteroendocrine cells; congenital malabsorptive diarrhea with diabetes mellitus and combined pituitary hormone deficiency; congenital malabsorptive diarrhoea 4; congenital malabsorptive diarrhoea due to paucity of enteroendocrine cells; DIAR4
Parent terms: is a secretory diarrhea; is a autosomal recessive disease; is a congenital diarrhea; is a Malabsorption Syndromes
Evidence codes: IEA electronic annotation

Associated genes (1):
- ngn-1 (Helix-loop-helix protein ngn-1): implicated via orthology, IEA based on NEUROG3 (Hsa)
